# PMC6416318-41467 2019 8976 MOESM5 ESM.xlsx-DE MS GM Vs MS WM down-Unnamed 0

Organism: Homo sapiens
Source: Enrichr library Rummagene signatures
Set type: gene sets mined from supplementary tables of open-access papers
Resource: https://rummagene.com/

Labelled down (383):
A4GALT, ABHD2, ABHD8, ABITRAM, ACHE, AGBL2, AHCTF1, AKR1B1, ALCAM, ALDH1A1, ALDH1A2, AMER2, ANGPT2, ANO10, ANXA11, ANXA7, AP2M1, APLP1, APOC1, APOE, APOOL, ARHGEF12, ARL5A, ARL5B, ARL8B,
ARV1, ASAH1, ASTL, ATP1A1, ATP6V1E1, AZIN1, BCL7A, BHLHE40, BLTP3B, BPTF, BRD4, BTBD1, BYSL, BZW1, C4A, C4B, C4B_2, CADM1, CADM4, CAPG, CARNS1, CAVIN2, CCDC28A, CCL18, CCL3,
CCL3L1, CCL3L3, CCNI, CD37, CD68, CD83, CDKN1C, CDKN2A, CDKN2B, CDV3, CEBPA, CERCAM, CFAP126, CFAP90, CFAP91, CFI, CHP1, CHRFAM7A, CHRNA1, CHRNA7, CHST5, CHST6, CLIP3, CNP, CNTN2,
CORO2B, CRB1, CRTAP, CSDE1, CTDNEP1, CTNNAL1, CTSD, CXCL16, DDI2, DEK, DHRS13, DHX8, DNAAF1, DNAAF3, DNAH12, DNAH2, DNAH3, DNAH5, DNAH7, DNAH9, DNAJC6, DNASE2, DOCK3, DOP1B, DPP6,
DPY19L1, DUSP10, DVL2, EEF1A1, EEF1A1P5, EEF1G, EEF2, EIF1B, EIF2D, EIF3A, EIF3E, EIF3L, EIF4B, EMC10, EPB41L2, EPHA2, ETF1, ETV3, FAIM2, FAM135B, FAM13B, FAM227A, FBXO2, FEZ1, FKBP7,
FKBP8, FNIP2, FOXA1, FOXO3, FRMPD2, FRMPD2B, FUCA2, GAB2, GAB4, GABRG1, GAS7, GCLC, GEM, GFAP, GLMP, GM2A, GNA13, GNAI2, GNB1, GNG12, GPM6B, GPNMB, GSDME, GSTT1, H2AC25,
HADHA, HAVCR2, HES1, HEXB, HGF, HHATL, HIKESHI, HLA-DOA, HNRNPUL1, HOXA5, HSD17B14, HSP90AB1, HSP90AB3P, HSPA8, HSPB8, HYDIN, IFRD1, IFT88, IGF1R, IL1A, IL1B, IL23A, IL5RA, IPO7, IQGAP2,
ITGB1, JAK1, JUND, KCNJ16, KDM6B, KIF1B, KLF6, KLHL15, KNDC1, KPNA3, KTN1, LDLRAD3, LPL, LRBA, LRRC1, LRRC75A, LRRCC1, MAFF, MAG, MAMLD1, MAN2A1, MAP1A, MAP4, MAP4K3, MAPK15,
MAPRE1, MATN3, MBP, MFGE8, MGST1, MITF, MLF1, MLPH, MMP2, MOBP, MOG, MRAS, MROH7, MSLN, MSN, MSR1, MTDH, MTSS2, MYADM, MYH14, MYO10, MYOF, MYRF, NAP1L1, NCAM1,
NEDD9, NFIL3, NFKBIA, NFKBIB, NFKBIZ, NOP53, NOSTRIN, NPY1R, NRAS, NUPR1, NWD1, OLR1, PABPC1, PABPC3, PABPC4, PADI2, PGM2L1, PGM5, PHLDA1, PINX1, PLCD1, PLOD2, PLP1, PLXNB3, POU5F1,
POU5F1B, PPFIA1, PPL, PPP1R15A, PPP1R36, PPP1R3F, PPP2R5D, PPT1, PRCP, PRKAA2, PRKCE, PRPF6, PSAP, PSPH, PTPRG, PZP, QPCT, RAB31, RAB3GAP1, RAB3GAP2, RAB7A, RADX, RALBP1, RAP2B, RASD2,
RBM14, RBM14-RBM4, RBM15B, RFX2, RGS13, RGS9, RHOA, RNF130, ROR2, RPL12, RPL13A, RPL15, RPL18A, RPL3, RPL4, RPLP0, RPLP0P6, RPS14, RPS2, RRAGD, RSPH1, RTN4, RWDD2A, SAMD1, SAXO6,
SDCBP, SEC11A, SEC23B, SERPINA3, SERPINE1, SHC2, SHF, SHMT2, SHOX2, SLC15A3, SLC27A4, SLC35B2, SLC3A2, SLC44A1, SLC47A1, SLC47A2, SLIT2, SNX12, SNX29, SNX29P2, SORL1, SOX2, SPINT1, SPIRE1, SRARP,
SRP72, SSPN, STAT5A, STRAP, STRBP, SYK, TAF5L, TAGAP, TCAF1, TEX2, TF, TIMP2, TIPARP, TMBIM1, TMBIM6, TMEM52B, TNFAIP3, TNFRSF11B, TNFSF12, TNFSF12-TNFSF13, TOP2B, TRAPPC9, TRHDE, TRIM2, TRIQK,
TRMT1L, TSPAN6, TWSG1, UBL3, UBL7, UBTD1, UQCRC2, USF2, USP43, USP9X, VAT1, VEGFB, VIM, VMA22, VPS35, VWA3B, WASF2, WDFY4, WDR1, WDR35, WHRN, WNK1, WWC1, YWHAZ, ZBBX,
ZBTB10, ZDHHC2, ZEB1, ZFAND5, ZMYND10, ZNF385A, ZNF429, ZNF471

Study: PMC6416318
